Organism: Bos taurus
Source: Gene Ontology annotations
Aspect: biological process
Evidence codes: IEA electronic annotation

Genes annotated directly (2):
- TERT (telomerase reverse transcriptase): involved in, IEA
- TSKU (tsukushi, small leucine rich proteoglycan): involved in, IEA

GO term: positive regulation of hair cycle
Any process that activates or increases the frequency, rate or extent of the cyclical phases of growth (anagen), regression (catagen), quiescence (telogen), and shedding (exogen) in the life of a hair.
Identifier: GO:0042635
Synonyms: up regulation of hair cycle; up-regulation of hair cycle; upregulation of hair cycle
Parent terms: is a regulation of hair cycle; is a positive regulation of multicellular organismal process
Regulates: positively regulates hair cycle
